Organism: Homo sapiens
Source: Enrichr library IDG Drug Targets 2022
Set type: protein targets of a drug or compound
Resource: https://drugcentral.org/

Genes (25):
- ACHE (acetylcholinesterase (Yt blood group))
- ADRA1B (adrenoceptor alpha 1B)
- ADRA1D (adrenoceptor alpha 1D)
- ADRA2A (adrenoceptor alpha 2A)
- ADRA2B (adrenoceptor alpha 2B)
- ADRA2C (adrenoceptor alpha 2C)
- AOX1 (aldehyde oxidase 1)
- BCHE (butyrylcholinesterase)
- CHRM1 (cholinergic receptor muscarinic 1)
- CHRM2 (cholinergic receptor muscarinic 2)
- CHRM3 (cholinergic receptor muscarinic 3)
- CHRM4 (cholinergic receptor muscarinic 4)
- CHRM5 (cholinergic receptor muscarinic 5)
- DRD3 (dopamine receptor D3)
- HRH2 (histamine receptor H2)
- HTR2A (5-hydroxytryptamine receptor 2A)
- PLA2G1B (phospholipase A2 group IB)
- PRNP (prion protein (Kanno blood group))
- PTGS1 (prostaglandin-endoperoxide synthase 1)
- PTGS2 (prostaglandin-endoperoxide synthase 2)
- SCN1A (sodium voltage-gated channel alpha subunit 1)
- SCN2A (sodium voltage-gated channel alpha subunit 2)
- SCN3A (sodium voltage-gated channel alpha subunit 3)
- SLC6A2 (solute carrier family 6 member 2)
- TPR (translocated promoter region, nuclear basket protein)

Gene set: Mepacrine
